Compound: PD052824
Species: Homo sapiens
Database: Probes & Drugs

Targets (10):
- CHRM1 (cholinergic receptor muscarinic 1): biochemical pActivity 5.66
- CHRM2 (cholinergic receptor muscarinic 2): biochemical pActivity 5.1
- CHRM4 (cholinergic receptor muscarinic 4): biochemical pActivity 5.32
- HTR2A (5-hydroxytryptamine receptor 2A): biochemical pActivity 5.43
- HTR2B (5-hydroxytryptamine receptor 2B): biochemical pActivity 5.21
- HTR2C (5-hydroxytryptamine receptor 2C): biochemical pActivity 4.72
- HTR6 (5-hydroxytryptamine receptor 6): biochemical pActivity 8.16; cellular pActivity 7.26
- KCNH2 (potassium voltage-gated channel subfamily H member 2): biochemical pActivity 5.48
- SLC6A2 (solute carrier family 6 member 2): biochemical pActivity 5.36
- SLC6A3 (solute carrier family 6 member 3): biochemical pActivity 5.2
